Organism: Homo sapiens
Source: Probes & Drugs

Targets (4):
- CYP1A2 (cytochrome P450 family 1 subfamily A member 2): biochemical pActivity 5.3
- CYP2C19 (cytochrome P450 family 2 subfamily C member 19): biochemical pActivity 5.55
- CYP2C9 (cytochrome P450 family 2 subfamily C member 9): biochemical pActivity 5.9
- CYP3A4 (cytochrome P450 family 3 subfamily A member 4): biochemical pActivity 4.8

Compound: PD229493
